microRNA set: PCDHA10
Species: Homo sapiens
Database: miEAA, NPInter mature

microRNAs (13):
hsa-miR-1182, hsa-miR-1293, hsa-miR-1322, hsa-miR-141-3p, hsa-miR-200a-3p, hsa-miR-2117, hsa-miR-320c, hsa-miR-331-3p, hsa-miR-374b-3p, hsa-miR-4312, hsa-miR-4327, hsa-miR-651-5p, hsa-miR-876-3p
